Delayed early-childhood social milestone development
Homo sapiens, Human Phenotype Ontology gene annotations

A failure to meet one or more age-related milestones of social behavior.

Identifier: HP:0012434
Synonyms: Delayed milestone development; Delayed social development
Parent terms: is a Neurodevelopmental delay; is a Abnormal social development
Child terms with annotated genes: Reduced social smiling (3)

Genes with this phenotype in their diseases (27):
- ABCC8 (ATP binding cassette subfamily C member 8): diabetes mellitus, permanent neonatal 3 (OMIM:618857, 1/1)
- ALMS1 (ALMS1 centrosome and basal body associated protein): Severe early-childhood-onset retinal dystrophy (ORPHA:364055, occasional)
- AMPD2 (adenosine monophosphate deaminase 2): pontocerebellar hypoplasia type 9 (OMIM:615809, 8/8)
- APC2 (APC regulator of Wnt signaling pathway 2): cortical dysplasia, complex, with other brain malformations 10 (OMIM:618677, 12/12)
- CABP4 (calcium binding protein 4): Severe early-childhood-onset retinal dystrophy (ORPHA:364055, occasional)
- CACNA1G (calcium voltage-gated channel subunit alpha1 G): spinocerebellar ataxia 42, early-onset, severe, with neurodevelopmental deficits (OMIM:618087, 4/4)
- CCNK (cyclin K): intellectual developmental disorder with hypertelorism and distinctive facies (OMIM:618147, 3/3)
- CDC40 (cell division cycle 40): pontocerebellar hypoplasia, type 15 (OMIM:619302, 9/9)
- CIT (citron rho-interacting serine/threonine kinase): microcephaly 17, primary, autosomal recessive (OMIM:617090, 7/7)
- COG6 (component of oligomeric golgi complex 6): Hypohidrosis-enamel hypoplasia-palmoplantar keratoderma-intellectual disability syndrome (ORPHA:363523, frequent)
- CTNNA2 (catenin alpha 2): cortical dysplasia, complex, with other brain malformations 9 (OMIM:618174, 7/7)
- FOXP2 (forkhead box P2): Isolated childhood apraxia of speech (ORPHA:209908, occasional)
- ITPR1 (inositol 1,4,5-trisphosphate receptor type 1): Spinocerebellar ataxia type 29 (ORPHA:208513, frequent)
- KCNJ13 (potassium inwardly rectifying channel subfamily J member 13): Severe early-childhood-onset retinal dystrophy (ORPHA:364055, occasional)
- KDM6B (lysine demethylase 6B): neurodevelopmental disorder with coarse facies and mild distal skeletal abnormalities (OMIM:618505, 1/21)
- LCA5 (lebercilin LCA5): Severe early-childhood-onset retinal dystrophy (ORPHA:364055, occasional)
- LNPK (lunapark, ER junction formation factor): neurodevelopmental disorder with epilepsy and hypoplasia of the corpus callosum (OMIM:618090, 3/3)
- LRAT (lecithin retinol acyltransferase): Severe early-childhood-onset retinal dystrophy (ORPHA:364055, occasional)
- OTX2 (orthodenticle homeobox 2): Severe early-childhood-onset retinal dystrophy (ORPHA:364055, occasional)
- PPIL1 (peptidylprolyl isomerase like 1): pontocerebellar hypoplasia, type 14 (OMIM:619301, 9/9)
- PRPH2 (peripherin 2): Severe early-childhood-onset retinal dystrophy (ORPHA:364055, occasional)
- RPE65 (retinoid isomerohydrolase RPE65): Severe early-childhood-onset retinal dystrophy (ORPHA:364055, occasional)
- SNX14 (sorting nexin 14): autosomal recessive spinocerebellar ataxia 20 (OMIM:616354, 22/22)
- SPATA7 (spermatogenesis associated 7): Severe early-childhood-onset retinal dystrophy (ORPHA:364055, occasional)
- TMTC3 (transmembrane O-mannosyltransferase targeting cadherins 3): lissencephaly 8 (OMIM:617255, 9/9)
- TUBB3 (tubulin beta 3 class III): Cortical dysgenesis with pontocerebellar hypoplasia due to TUBB3 mutation (ORPHA:300570, occasional)
- WLS (Wnt ligand secretion mediator): Zaki syndrome (OMIM:619648, 2/10)

Further genes annotated to more specific terms (3):
INPP4A NAV3 RNU2-2
